Relations of Homo sapiens PXDN in curated interaction databases, through Pathway Commons

PXDN interacts with ACADSB (IntAct/BioGRID) [PMID 28514442]; ADCYAP1 (IntAct/BioGRID) [PMID 26186194, 28514442]; ADPGK (IntAct/BioGRID) [PMID 28514442]; BMI1 (IntAct) [PMID 34316702]; BNIPL (BioGRID) [PMID 21988832]; BRF1 (BioGRID) [PMID 30413534]; C1QTNF7 (BioGRID) [PMID 33961781]; C1orf54 (BioGRID) [PMID 33961781]; CANX (BioGRID) [PMID 35271311]; CCL3 (BioGRID) [PMID 33961781]; CD96 (BioGRID) [PMID 26186194]; CDC42 (BioGRID) [PMID 31478661]; CENPK (BioGRID) [PMID 33961781]; CFTR (IntAct/BioGRID) [PMID 26618866]; CIT (BioGRID) [PMID 31586073]; CLEC4A (BioGRID) [PMID 33961781]; CNPY3 (IntAct/BioGRID) [PMID 26186194, 28514442, 33961781]; CRACD (BioGRID) [PMID 33961781]; CST8 (BioGRID) [PMID 33961781]; CUL3 (BioGRID) [PMID 35563538]; CYLD (BioGRID) [PMID 31067453]; DEFA1 (IntAct/BioGRID) [PMID 28514442, 33961781]; DEFA1B (IntAct/BioGRID) [PMID 28514442, 33961781]; ERP44 (IntAct/BioGRID) [PMID 28514442, 33961781]; ESR1 (IntAct/BioGRID) [PMID 31527615].
PXDN interacts with ESR2 (BioGRID) [PMID 29509190]; FAM120B (BioGRID) [PMID 33961781]; FBXO2 (BioGRID) [PMID 33961781]; FBXO6 (IntAct/BioGRID) [PMID 22268729, 30833792, 32409323, 33961781]; FGL1 (IntAct/BioGRID) [PMID 26186194, 28514442, 33961781]; GGH (BioGRID) [PMID 33961781]; GML (IntAct/BioGRID) [PMID 28514442]; HAUS1 (IntAct/BioGRID) [PMID 28514442, 33961781]; HECW2 (BioGRID) [PMID 24163370]; HNRNPL (BioGRID) [PMID 28611215]; HSFX1 (BioGRID) [PMID 33961781]; HSFX2 (BioGRID) [PMID 33961781]; HULC (BioGRID) [PMID 32572027]; IGFL3 (BioGRID) [PMID 33961781]; IL5RA (BioGRID) [PMID 33961781]; INSIG1 (BioGRID) [PMID 32322062]; INSIG2 (BioGRID) [PMID 32322062]; INSL5 (IntAct/BioGRID) [PMID 28514442]; LCN6 (BioGRID) [PMID 33961781]; LLCFC1 (BioGRID) [PMID 33961781]; LMBR1L (BioGRID) [PMID 31073040]; LRRC31 (BioGRID) [PMID 33005030]; LY6H (BioGRID) [PMID 33961781]; MATN2 (BioGRID) [PMID 33961781]; NELL1 (IntAct/BioGRID) [PMID 28514442, 33961781].
PXDN interacts with NELL2 (IntAct/BioGRID) [PMID 28514442, 33961781]; NOTCH2 (BioGRID) [PMID 33961781]; NTRK1 (BioGRID) [PMID 25921289]; PATE1 (BioGRID) [PMID 33961781]; PDGFRA (BioGRID) [PMID 33961781]; PLA2G12A (IntAct/BioGRID) [PMID 28514442]; PLAUR (IntAct/BioGRID) [PMID 26186194, 28514442, 33961781]; PRG2 (BioGRID) [PMID 33961781]; PTPRK (IntAct/BioGRID) [PMID 26186194, 28514442, 33961781]; RNASEL (IntAct/BioGRID) [PMID 32707033]; RNF208 (BioGRID) [PMID 31862882]; S100A2 (BioGRID) [PMID 33961781]; S100A4 (BioGRID) [PMID 33961781]; S100P (BioGRID) [PMID 33961781]; SCARA3 (BioGRID) [PMID 26186194]; SCGB2A2 (IntAct/BioGRID) [PMID 28514442]; SDF2L1 (BioGRID) [PMID 33961781]; SEC61B (BioGRID) [PMID 34079125]; SLURP1 (BioGRID) [PMID 33961781]; SPTAN1 (BioGRID) [PMID 26344197]; TGOLN2 (BioGRID) [PMID 35696571]; TMEM106B (BioGRID) [PMID 33545068]; TRAF7 (BioGRID) [PMID 33961781]; TRIM67 (BioGRID) [PMID 36215168]; VIP (IntAct/BioGRID) [PMID 28514442, 33961781].
PXDN interacts with VIRMA (BioGRID) [PMID 29507755].